# PDX1

Organism: Homo sapiens
Source: miEAA, TransmiR Transcription factors precursor

microRNAs (37):
- hsa-mir-10396a
- hsa-mir-1200
- hsa-mir-12136
- hsa-mir-1233-1
- hsa-mir-1233-2
- hsa-mir-148b
- hsa-mir-15a
- hsa-mir-16-1
- hsa-mir-211
- hsa-mir-2277
- hsa-mir-29b-2
- hsa-mir-29c
- hsa-mir-3135a
- hsa-mir-3160-1
- hsa-mir-3174
- hsa-mir-3183
- hsa-mir-3193
- hsa-mir-3648-2
- hsa-mir-3654
- hsa-mir-3678
- hsa-mir-3940
- hsa-mir-422a
- hsa-mir-4458
- hsa-mir-4485
- hsa-mir-4511
- hsa-mir-4721
- hsa-mir-4735
- hsa-mir-4756
- hsa-mir-4999
- hsa-mir-6072
- hsa-mir-629
- hsa-mir-6510
- hsa-mir-6730
- hsa-mir-6815
- hsa-mir-6894
- hsa-mir-6895
- hsa-mir-8063
